ZNF558
Homo sapiens, Harmonizome dataset JASPAR Predicted Human Transcription Factor Targets 2025

zinc finger protein 558.  (NCBI Entrez Gene Database, 148156)

Link: https://ncbi.nlm.nih.gov/gene/148156
Set type: transcription factor
Association: target gene-transcription factor associations predicted using known transcription factor binding site motifs
Measurement: association by computational motif search

Genes (2500):
ZNF430, CNKSR2, KCNRG, PPARGC1B, SPECC1L, PPP4R4, MAP2K5-DT, GNA15, H4C15, PPIAL4C, PPP1R42, ZDHHC4, ZNF253, CTSC, EIF4A1, USP14, H3C7, ORAI1, CYBB, EEF1AKMT4-ECE2, BTN2A2, RSPO3, ALDOB, JADE3, ANTXR2,
CHRM2, FAM111A, CLEC1B, PRKCG, GOT1L1, NBPF6, API5, TOMM22, PPIAL4E, TRAPPC3L, NRBP1, OR11H4, COPS5, PPIAL4A, CRIPTO3, RPL41, NAALADL2, PGA4, PGA5, DPF2, TRIM51G, WFDC11, H2BC4, PCBP2, ATCAY,
IFNA16, MMP25, ZBED11, RNASE9, PTCHD4, LDB2, CD163L1, CRLF2, CDC73, OR4C6, TNFSF9, MMP12, ZMIZ2, SCNN1B, SLC39A10, SCN3A, OR4K14, OR2AK2, OR2L2, TMLHE, OR6C76, SPAG1, TMPRSS11A, DSCAM, PLXNA4,
SLC38A1, MXRA8, SPAG4, NUDT19, MTO1, CGAS, BUB1B-PAK6, GALNT3, FBXL5, NICOL1, GYPE, RNLS, PRL, IFNA21, ERICH2, CDH19, PCDHA8, PDHX, PIF1, ZNF484, IBSP, OR8U1, TRMT9B, TYRO3, OR6Y1,
MYRFL, CST8, CD160, OR2L5, AMTN, GRM3, TMEM202, UBXN2B, IFNA7, PCDHA6, COPS2, CALHM5, EPG5, NPEPL1, TTC1, OR4N5, FXR1, RB1CC1, CLDN23, TCTN2, SPEF1, CRKL, LILRB1, ALAS2, ABCA10,
PRR23D2, CR2, ARHGAP5, KLRC4-KLRK1, MEI4, FRRS1, PLCH2, MIER3, JCAD, DGKB, MKRN3, GSTP1, DAB2, UGT2B10, CDCA4, VTA1, OR2M3, KPNA2, IFNA14, TM6SF1, IDS, GPR22, ISY1-RAB43, CYP7A1, MAGEA8,
PCDHA3, EPC1, ALOX5AP, CSN1S1, CTLA4, LIPI, DEUP1, OR2L3, KRTAP20-2, CHD3, TRIM15, GNAT3, BORCS7, SCG2, AKR1C1, GNB5, OR5I1, BCL11B, POLR1B, PSKH2, EBF1, TLCD3B, A4GNT, RFTN2, KLRF1,
PCDHA5, ZFHX3, EFCAB9, CEP97, DDX18, ZNF561, GALNTL5, IFNA17, TECRL, ACSM6, SPRR2E, ZSCAN2, IL36RN, OR5L1, ZNF136, GAP43, PCDHA9, NAA38, ICOS, SLC44A5, PFKM, RPS21, OR2A2, FGB, NYAP2,
B3GNT6, OR5D14, ANO3, GOLGA1, SPATA31A3, OR5K1, ZNG1E, PMEL, EID1, HSD3B2, IGSF6, FAM170A, PCDHA11, ZYG11A, LRRK2, CXCL10, FAM47C, RIMBP2, TRIQK, HTR1F, SSR3, OR8J3, NPY4R2, CYLC2, GALNT5,
KRTAP22-2, RNF138, APOL5, RUNX2, DLC1, OR13D1, TCEAL6, SEPTIN8, TCEAL2, OR5T2, LARP7, ZNF575, SETBP1, ERMN, PGAP1, SKOR1, TMPRSS11E, OPN3, LRRC30, TRIM59, CP, MORC1, PRPSAP2, TRHDE, ODAM,
CFLAR, GMNC, IFIT3, TERB2, PGLYRP2, CLNS1A, OR13A1, TRIM43, OCRL, PRAMEF26, EVI5, PDHA2, SPATA18, OR2G6, OR4S2, MAGED2, TENT2, OR2T33, FBN2, PIWIL3, OR5AR1, NAGK, DEFB132, YY2, LURAP1L,
DRC2, GABRR3, DDI2, OPRPN, SYT17, TLR4, SCPEP1, AADAC, UGT2B4, SELENOP, MSANTD3, PCDHA7, OR6C1, OR5B17, OR5T3, EQTN, LGALS13, RAB11A, ANXA10, CCDC70, TRIM49D2, GJA9, KLRK1, GPR34, ADH7,
CIBAR1, MLST8, IFNK, SLAMF7, UHMK1, IFNA4, ARHGEF33, LONP2, CAVIN4, OR56B1, BTN3A3, COMMD10, PCDHA2, BMP2, SPINK5, SLC15A5, MBNL2, LRRC19, MS4A12, ADGRF4, CFAP36, MCOLN2, CDH6, CABS1, FRMD4A,
LRRC70, CYTIP, TLR6, ZFAND2B, PYDC2, NEMF, RFWD3, HTR3A, GCNT3, HOMEZ, PCDHGB1, IL17F, UGT2B7, SLC11A1, OR14A16, DDX19A, DNAAF4, CLEC4G, ELMO2, AGR2, SLC2A11, PAX5, MED23, ENPP3, IL20RB,
HMSD, TLR1, C1D, ARID1B, PMPCB, CYLC1, MAGEB18, USP26, GNE, ADAM28, CLCA1, RGS18, GPR65, HTR3E, TNIP3, URAD, OR4N4, OR4N4C, NT5C1B-RDH14, UTS2, DEFB112, PRDM9, CPAMD8, PDE4DIP, TRAPPC12,
KERA, ZNF546, ZIM3, IGSF1, ZNF317, VWA5A, REG4, ASDURF, GLYAT, TRPC1, OR5AC2, TAS2R42, CATSPERB, OR4F17, CDRT4, PCDHB5, BCKDK, FGF12, RBMS3, ABCB1, PCDHA4, IL3RA, RBMXL2, SLC5A12, VWA2,
FPGT-TNNI3K, MPZ, CD226, LMO3, POU6F2, EHF, GLMN, MED21, FEM1C, CLCA4, HJV, OR2B6, IFNA6, EPAS1, AWAT1, ZNF705A, GPRC6A, RBSN, PCDHA10, OR14K1, RBM33-DT, OR4C5, ARHGEF26, ASB11, STEAP2,
OR5D16, TAAR1, BAAT, TAAR9, EBLN1, CASP5, PABPC3, SLCO1B3, DCAF8L2, GRAMD2B, SPDL1, C1QBP, CEP44, ICE1, SLC22A10, OGFOD2, TTC8, NFILZ, TRIM43B, CD101, MRLN, CRISP1, NIT2, SAMD9L, ETS1,
KRTAP7-1, RNF128, PTHLH, PLN, ASB15, TMPRSS11D, EYS, SMIM10, OR4C11, OOSP2, SAMSN1, CLASRP, GYPB, UCN2, LRRC9, OR10Z1, SPATA31A6, DTNA, PRR27, OR4M2B, CLDN10, OR4D10, NSRP1, MEF2C, CTSV,
OR4L1, OR10G8, SERPINI2, OR9H1, TNFSF18, SPATA31A5, OR1L6, DDX27, SLITRK1, OR6C3, EFCAB13, NMBR, MRNIP, DRD3, HBB, TRMU, SPATA31A1, F9, MSR1, PCDHA1, AFF3, MINDY4B, KDM4F, SLC7A9, EPYC,
OR13C9, ANTXRL, EIF2S3B, ZSCAN12, DEFB113, ZNF701, HTR3D, THEMIS, TSPAN19, LRRIQ1, CT83, PLEKHA5, SPINT2, SLC27A1, AGR3, COQ10A, OR52D1, NXPH1, SLC18A1, DEFB131A, MRPS35, GOLGA8S, GOLGA8F, COL3A1, ZBTB10,
OR1L8, SPATA31C1, TMEM98, CHRM5, NXPE1, ARMH3, CLIC4, ZNF596, NAE1, ULBP2, GABRA2, SLC7A8, PCDHB14, OR1L1, XDH, TCEAL1, OR2A14, OR8A1, OR5AP2, CYP27A1, GUCA1ANB-GUCA1A, DUSP19, PLAAT1, OR14L1, RNF7,
IL2RA, IFNA5, IPO11, PCDHB7, NHLH2, GMEB1, OR1R1, AP5M1, MRPS30, SH2D3C, PNKD, FCRL5, CCT2, OPN4, HNRNPCL4, VN1R5, SAGE1, SLC25A46, INPP4A, OR52A5, IFNA10, LIPM, EDN1, REPIN1, LYG1,
OR4S1, HLA-DQA2, OR6C68, SLC39A13-AS1, OR1B1, ARHGEF9, ALDH1L1, LINC02762, MRPL4, PPARG, OR8J2, IL2, OR4C46, GFRA1, ADGRL4, ZNF35, VPS41, HIGD1C, GRIA4, LYZL1, PRH2, OR5L2, DTX2, SERF1A, SERF1B,
SERPINE3, ZFP69, LGALS14, LMAN1L, NME9, NXF3, BRMS1L, OR5AL1, GOLGA8N, AKR1A1, SNX21, TNNC2, RGS21, RPA4, ANK2, NCOA1, GABRG2, DAAM2, CSTA, UGT2A1, GUCY2F, OR2F1, TTR, CALM1, M6PR,
CUBN, TMPRSS2, TAF11L11, FASTKD3, ANKS4B, PKIG, METAP2, NPNT, PPP1R15A, PLPP6, ZKSCAN3, TUSC3, SELENOI, PSMA7, ZNF721, RAB10, OR4F15, LYRM1, CHGA, GPR149, ZC2HC1B, CTR9, TRIP4, PCLAF, SLCO1B1,
PCDHB15, TRAK2, KLRC2, ARMCX5-GPRASP2, STRADB, FICD, GOLGA8H, NFKBIZ, BPIFC, OR2M2, PCYOX1, ADCY10, OR12D1, SPINK6, GPRC5D, PDPN, SEPTIN14, BLK, OR9A2, ADAMTS6, FAM177B, VWC2, RNF146, HSFY1, C3AR1,
ANGPTL3, ADAM20, CCR2, IMPG1, FAM229B, RNF133, PEX26, ARL4D, TGIF2LY, UBXN6, IGFBP5, DUS2, IL15, LIPC, GIMAP6, DEFB105A, KCTD18, RPS27A, OR2L13, MDFIC2, TMEM17, PLAC8L1, SERPINB11, CD1C, FBXO25,
OR5J2, KCNU1, CAPN13, COL19A1, MS4A1, IGFL2, SPDYA, TPH2, PTPRB, NFIA, LRRD1, IDO2, TM4SF18, PKD1L2, FUNDC2, LALBA, SRSF3, CD163, IARS2, SUN3, SPINT1, ST6GALNAC5, TAS2R20, HIVEP2, OR8G1,
CAPSL, POLR1E, SMCO3, SCCPDH, SMPDL3B, BABAM1, SLC35G6, FCAR, DIMT1, NOX4, HEPACAM2, ZNF543, CLEC7A, OR2T3, BBX, ROS1, ZNF451, DKK2, SLC6A13, ARHGAP8, DSPP, OR4B1, PCDHGA9, ZNF705G, NTS,
TP63, OR1C1, CTAGE8, NEK2, CCNB3, TMPRSS4, FAM246B, TLR8, PPP1R36, OR2T12, ZYG11B, CNOT2, KLRF2, PLAC8, NEGR1, DEFB107B, RPGRIP1, DNM3, GOLGA8Q, GTF2I, GKAP1, TRIM51, COX7A2, ST18, SPTA1,
FOXG1, CFH, MYL1, FPR1, OR5M1, PGA3, GAPT, REP15, SLC22A9, OTX2, RBM7, ABT1, IRF1, NUMB, PTPRU, CD40LG, OR11H1, IFI16, CNTNAP1, LUM, BTN3A2, INSIG2, GNG2, IL12B, AASDHPPT,
TRO, NDUFA5, FAM47B, STAT4, OR6C6, TRPS1, TNXB, SPESP1, CD37, CTNNB1, ABCA9, OR2D3, TGM5, MAP1LC3C, PTP4A1, GOLGA6L4, SMIM19, MBTPS2, OR5A1, FGF7, PI15, ZNF22, CASP9, KLHL6, SPINT4,
RDH12, NXPE2, CLRN3, PCDHGB5, PDE8B, OR1L4, LAIR2, OR5M3, F2RL2, OR5K3, UGT2B28, LTA4H, KRTAP6-1, KRT40, COPS3, HMHB1, CFAP300, PDE4D, SMIM18, PRKG2, CGN, KLRC4, DCN, GNRH1, MANEA,
SF3B2, NRG1, CRYBG1, CENPS-CORT, ARRDC2, IFNW1, LRRC66, GOLGA8J, CPLX4, OR5B12, OR8I2, SPINK13, OTOL1, SCN2A, TET2, CLIC5, OR11H7, OR51Q1, NEB, F13B, SCGB3A2, UFL1, ABCA8, TMPRSS12, PCDHGA5,
XIRP2, STAP1, NCKAP5, KRT25, SPC25, SLC40A1, FANCG, JCHAIN, SFI1, PPP1R3A, EXOSC3, NFAT5, RSPH14, OR4A47, OR14C36, ZSCAN9, CACNA1D, ARHGAP11B, KLK4, OR8H1, OR10A7, SLC38A3, CDKAL1, RXFP1, SLFN12,
PGAP6, CD33, CARD8, MED28, KRT85, OR8H3, STK39, SERPINB4, HECA, RFPL4AL1, ARL4A, PPARGC1A, MYRIP, WNT16, CCDC18, COBLL1, OR52E1, MARK1, OR9I1, KCNK2, OR2K2, GALNTL6, SPMIP2, OR2H1, PLET1,
COX7B2, LY6G6F, SCYGR1, DHRS7, ZNF98, RFPL4A, PIN4, SUGCT, OR5V1, PEX3, CD1E, ADAT2, ABI3BP, OR12D2, ING3, S1PR1, KRTAP19-8, ERAP2, GJE1, GPR82, UBTFL1, OR2T5, CD200R1, P2RY10, LPL,
OR2T1, TOM1L1, FERRY3, MAFF, PLPPR3, SERPINF1, CALD1, CYP2F1, TMEM212, ABCC12, RAB26, TERF2, DUT, TAFA3, OPN1MW3, GSTA5, SNX31, SDHAF1, MAPRE2, SCN1A, SNX27, SPON1, SERPINA3, TTI2, TRPA1,
SLC9A1, MCTS1, UBE2NL, INTS6L, SLC26A7, NFKB2, SLC25A53, SPATS2L, LRRC31, SNX24, PCDHB10, CD55, ZBED6, ZC3H11A, OPN5, RNF114, SPATA31A7, LRRC2, ASB17, MRPL37, ZNF577, RHOJ, PCDHB3, TBC1D8B, CXCR1,
RGMB, CAPN12, WFDC10A, CLDN12, HFE, UBE4B, CLEC3B, RYBP, CCNG1, SETSIP, TSHB, VPS72, XCL2, CYP4Z1, SLC45A2, LY9, CTAGE15, FCRLB, IL22RA2, SLC25A26, BTN3A1, IARS1, MYOT, ARID5B, OR2M7,
OR5AK2, THSD1, SBSPON, OR4P4, LRRTM4, TAF7L, CLDN8, NEUROD6, MRPL10, LRRC46, H1-7, RNASE11, GOSR2, TASL, FYRD1, GANC, DUSP21, TUBAL3, NBPF19, ZCCHC13, IMPG2, LRP12, TGFBR3, MMP2, OR11H12,
GPR85, CABLES1, PROS1, ZNF713, RANBP17, ZNF525, SYT1, HECTD2, OR4C12, MSTN, C4BPA, KLHL28, IL9R, JHY, PLPPR5, SERPINB13, ZNF813, PRR32, STX7, ASB14, OARD1, AIMP1, GPD2, ST6GALNAC3, PREX2,
CTNNBL1, KLRB1, GOLGA6L9, PAGE2B, OR4C45, PCDHGA10, AKR1E2, DNAJC16, ZNF460, ANGPTL7, RASGRP3, DEFB114, PLCB1, PHYHD1, PRSS58, FSHB, LIPK, RASAL2, PBLD, ADH1B, LRRC37A3, LIPH, EPCIP, ELP4, IMMP1L,
LRRC52, PRAMEF10, DYNC1I2, PLA2G4C, TMEM123, LACC1, TXNDC9, PCDHGB2, CAV1, LRRFIP2, DEFB107A, P2RY14, POU2AF2, RAB40A, LUC7L3, FMNL2, TAS2R50, OR4D6, MRAS, EYA1, OSTC, BTN1A1, VWC2L, TAS2R1, KRTAP9-1,
CCNI2, IL21, PLA2G4A, ZFAND6, KYNU, EIF3F, IFIT5, CMKLR2, OBI1, PPT1, FBXO47, PZP, RRAGB, ZNF157, FTO, CEP15, ZNF175, DMAC1, TMPRSS11B, PRKG1, VPS25, AICDA, AGXT2, PCDHB2, ST8SIA4,
LIPF, HIP1R, TRPC7, PARD3, TRIM64B, PCDHB12, ZNF208, MGAT4C, VCAM1, GYS2, OCM2, NLRP12, KRTAP20-3, TRIM64, CATSPERT, COL28A1, PCDHB8, OR2B2, HLA-DQA1, TREM1, UGT1A7, OR2T8, CD5, LRRN3, CRISP3,
OR13H1, FMC1-LUC7L2, SLC25A52, JPT1, EYA4, ADAMTS15, OR10AG1, NUP107, MAP1B, OR6C74, SMG8, TRIM26, ZC3H12B, ZC4H2, VN1R1, SPOCK1, MEN1, REXO2, F12, LUZP4, PFDN4, PDE1A, MYH15, RAP1B, MAGEB3,
LAMB4, RNF43, CDH11, SCML4, GARIN6, OR5W2, KRTAP20-4, UBASH3A, GRID2, BCL9, AP2M1, WFDC13, DPEP2NB, EEF1A1, RPS24, AGMO, DCDC2, RFC3, PSMD1, NIPSNAP2, COX6B1, RAD52, ERC1, RXFP2, DPPA3,
P2RY12, PLSCR5, BTLA, OR4K17, CLEC4A, ZNF620, ZNF619, DIO2, GUCY2D, PPFIBP1, IL33, OMG, GJA1, DEFB108B, NXF2B, RNF215, RMND1, OR2J1, TANK, RORA, PLBD2, GLIS3, MRPL40, SERPINB8, ZNF225,
GPT2, TARP, LSM6, MYOCOS, TECTB, ALPK2, ENTPD7, IL12RB2, LINC02268, OR11A1, P2RY13, MYH13, PRRG4, SETD4, OR52K2, IFNA2, HYAL4, ZNF562, SH3BGRL, RUNDC3A, AZIN1, ACE2, ACMSD, IL13RA2, KRTAP21-3,
YEATS2, AGGF1, RAB38, TBXA2R, ATXN1L, EXOC4, SURF6, SLC1A4, HDAC2, MLLT10, SNX12, FOLR3, CDH18, KRTAP6-3, UBE2E3, OR51E2, OR51C1, TCEANC, NOL6, OR2J3, HPCAL1, CUL1, SRFBP1, A2ML1, IFNA8,
ABLIM3, NECTIN2, IQGAP1, ELP3, CCT5, ATPSCKMT, ADAMTS10, POLR3K, FOXR1, PTPRQ, HSPBAP1, DEFB131B, SPX, CD83, KLHL4, HEPH, COQ4, KCTD3, MYH4, NMI, TACC1, SPINK14, XAGE1A, ST3GAL4, RSPRY1,
PSME3IP1, PLAC1, BMX, SPATA21, OR4C16, SMIM9, IFNA13, EXO5, DPPA2, EXTL3, TDRD15, OR7E24, BAZ2B, OSGIN2, CALCOCO2, ALG13, LYZ, CEACAM21, GSDMB, YAP1, DRICH1, GPHN, TMPRSS11F, L1TD1, ZNF268,
ZNF275, MGST1, EFCAB3, OR52I1, RSPH4A, CHRNA1, IBA57, SDR42E2, OR51F1, OR7A5, MUC15, OR5B3, UNC45A, DNM1L, CRYGS, TMED7, KLK14, KANSL1, TEX101, SAP30BP, RECQL5, GABRA6, SERPINA9, OTOGL, ANGEL2,
THAP6, CFHR3, HIF1AN, FIBIN, TAX1BP1, ITGAX, KRTAP19-4, SUOX, POSTN, P2RX3, CRTAP, ATOH1, H2BC14, SELENOT, KRTAP21-2, VN1R2, TRNAU1AP, GRIA2, OR4K1, NR4A1, CEP128, MAGEA9, SCHIP1, FKBP1C, SLC49A4,
LRTOMT, LRRC51, GEN1, TAS2R13, ZNF765, DMTF1, MTRFR, TBCCD1, SEMA6D, RNASEH2B, EEF2K, OR5P3, LMO7, RAB3IP, RASSF8, MMP27, CAPNS2, CLEC2A, HEPN1, IFI44L, SENP6, HNRNPUL1, OR10K2, UBE2U, ZNF280A,
PPDPFL, SPICP3, LDLR, NFIB, RMDN1, SYTL5, ATG4D, SAMD13, COL6A5, OR8K1, PRDM7, SMR3A, TRIM58, CCDC179, NMS, MAPK7, MGME1, PROX1, PIK3C3, RPL26L1, CYP2B6, FBXW10, ANKRD37, MC3R, ZBED8,
CBLL1, RUNX1, COL5A2, OR8J1, TAF11L12, HCCS, OR6C2, TM9SF4, TMEM272, CLTA, GPC5, SEMA6A, AMHR2, ZNG1F, STRIT1, VCY1B, KIR2DS4, IQCF3, ZNF723, SLC18B1, OR51L1, SMR3B, TNMD, RNF20, PGAP4,
ZNF445, CYP4X1, LCE4A, ZNF726, EXTL2, SLC30A7, RPS21-DT, ECT2L, CALHM4, ACSM4, TP53RK, OR4D9, ZCCHC3, GRIK5, CFC1, PHC1, GOLGA8T, SLC9C1, PSEN2, MARS2, MROH9, DRC8, TUBD1, C1QTNF7, PPP1R9A,
OR52E5, SGPP2, MAGEB16, ZW10, VCF1, PRPF38B, PHYH, NLE1, GSTA3, SPMIP7, RRAD, CFAP68, VRTN, ABCD4, FIGN, SULT1C4, AMY2B, S100B, MTARC2, IQCJ, P2RX2, PCDHGA6, RCN1, HHLA2, CLEC1A,
SLC6A4, TMEM209, NRXN1, VGLL1, KIF2B, ARTN, SLC9A4, IRF2-DT, RAB39B, OR52B2, LYRM9, ELAVL2, OR1A2, PRAMEF8, MYLK4, OR52N4, TARDBP, ASIC5, OR52A1, CEMIP2, LRRN4CL, TMEM244, DNAJC12, SLC39A13, PCDHA12,
RPS27, OR2AJ1, COX16, MRPL30, KRTAP19-5, TAAR5, IL22, GMNN, HLA-F, PACRGL, MICA, MNS1, MACIR, OAS1, TAF2, PIGG, CSRNP3, GORAB, GIPC3, EN1, CELA2A, MUC7, RAB9B, ACBD7, ZNF85,
CDC5L, TJP3, NTM, OR6K6, RPS6KA1, OR52H1, PP2D1, UGT3A2, CEPT1, GABRA1, RTRAF, TMEM94, PI16, CCDC60, IL26, NUBP2, TCEAL9, OR6N1, FMO4, NSF, UFC1, RGPD8, OR4F29, OSBPL3, OR4F16,
KRTAP19-1, ATAD1, OR13C4, CYP4A22, CDKL4, SPTLC3, MSANTD3-TMEFF1, FAM110B, SMAD1, RBBP8, OR52B4, OR10J1, OR4F21, ZDHHC2, CD69, ABRACL, ERC2, FAM184A, KRTAP19-6, MS4A2, PRAMEF33, E2F4, LCA5, FAM217A, XAGE2,
BEST4, RPN2, CD300LD, OR56B2, SLC16A9, DDX56, MRO, SLC24A5, SOSTDC1, MUC19, FBXL15, EPGN, NOX1, FRMD7, TVP23B, ADAD1, DKK4, KRTAP4-5, PSMB1, STX19, PMCH, OR4D11, GK5, CTSS, AARSD1,
OR4A15, F5, LRRC39, CDH10, DDB2, TRIML1, FAM9B, FAM3B, TINAGL1, GOLGA6C, NOXRED1, GCSAML, ASCC1, MBOAT4, COL10A1, CAAP1, AGAP9, HRNR, PCDHGA1, PAFAH1B1, MGAM2, SLC36A1, KDM4A, GLIPR1L1, ADGRL2,
HSD17B3, TRAF3IP2, KLHL7, ACOT1, TAF5, OR4K15, CCDC83, TRIM49, SHQ1, THBS1, CCDC81, HAPLN4, OR8D2, OR10S1, RGPD4, GPR17, CDY1, SH3YL1, PLGLB1, DUXB, CDADC1, ALG10B, ARF6, PLA2G1B, IL9,
COL4A6, ABCG1, LOC100996750, ATP6AP1, ADAM22, SELE, CFAP126, MC4R, DAZAP2, TMEM52B, COX4I1, TYRP1, ATP6V1G3, PRAMEF14, ZNF431, KRTAP8-1, ZNF43, WDPCP, ADCYAP1, CD2, CHD9NB, FUT8, TUBGCP4, KLHL8, PTRH2,
PRDX1, CASR, NPIPA5, MOG, OMD, ABRAXAS1, TAS2R8, TJAP1, TARM1, SERPINB3, GUCY1A1, ANO5, OXSM, TNFRSF13B, ANKLE1, OR8S1, SMUG1, PRSS16, OR51I2, TMPRSS15, RHOXF2, OR10A3, DGAT2L6, CACYBP, TMEM156,
DNAJB6, CLIC2, OR6C65, UGT2B11, PLPPR2, EI24, CSTL1, KCTD4, GSTA2, TRDN, CXCL8, H2AC11, NKTR, MNAT1, ATXN7L3B, OPALIN, OR6A2, PRRX1, ASB12, OR5D13, REG1A, HSPA4L, UTY, SYT12, MTX2,
OR2T10, KLRC1, GPR45, OR52N1, FFAR2, UTP20, SPATA9, ITFG1, GREM1, ASAH2, PCDHGB3, CMKLR1, TRIM49B, SETDB2, TTLL3, KIAA0408, FGA, OR7A17, MC2R, ASCL5, TOR1AIP1, MARCHF2, GSTA1, CRTAM, KRTAP4-1,
CYP3A43, KRTAP10-11, ADGRF1, AXDND1, MMRN1, OR5P2, SHC1, CHL1, THSD4, ZFP69B, GPX6, AIFM2, OR2B3, MYPN, GPATCH1, MRPL47, NDUFB5, NOTO, PNLIP, RNF212B, OR8H2, PRR20E, RAB3C, OR51A2, KIR2DL3,
ATG13, ABCF1, SENP8, IFNL1, PPP1R1C, SRI, DHX38, MEIOB, CDKN1B, SIDT1, ZBTB33, TDO2, CCDC38, VIT, OR2A25, CADPS2, GLIPR1L2, WRAP53, COL21A1, CPHXL, CFHR4, KRTAP15-1, LRRC3B, GRXCR2, VPS13A,
PCDHB6, ACKR4, FASLG, TRIM69, OR2A1, TMIGD3, TXNDC8, VWA3A, BCL6, ARRDC3, OR7C1, DSC3, SPMIP6, PYDC5, TTC17, OR51M1, TRAM1L1, SPATA12, ADAMDEC1, TMOD1, MS4A3, DDR1, GALNT15, OR13G1, KLHL31,
RERGL, HLA-A, MMP1, SCN8A, IDO1, BEND5, PNLIPRP3, HNRNPAB, LRRTM1, BIRC5, DNAJB7, TCEAL4, KCMF1, ST8SIA5, STARD3NL, PTCD1, ATP5MF, ATP5MF-PTCD1, KLB, OR6F1, RIT2, RHD, KHDC3L, OR4M1, UGT1A10,
VRK1, CDC42EP3, ATAT1, MYADML2, ABHD5, LRRC8D, EXOSC9, SLC39A8, NUMA1, DSG1, KRT222, ITGA10, TTC5, ARL14, FGFBP2, WNT8B, OR14J1, PLA2G2D, OR4C15, OR4F3, SPATA7, RMDN2, HTR2B, GRK3, ZP4,
PROC, CC2D2B, ARMCX5, DYRK3, IGBP1, PAGE2, MEP1B, RANBP3L, JAM3, SPNS1, TATDN3, ENAM, MYADM, LSM5, DDIAS, FKTN, VAV1, NCLN, DAOA, ANKRD22, TGFB2, F7, PKHD1, CFAP299, CBLL2,
HSFY2, S100G, C1GALT1, CCDC63, EIF3C, SMAD4, WSCD2, NANOS2, DEFB121, CCIN, MPV17L, SRARP, AGAP5, GRXCR1, FER, CENPVL1, OR4A5, ANKRD30B, CARD6, NAALAD2, SLCO1C1, ARL13B, ZNG1B, MRPL54, ADAM32,
CLEC18C, OR1J2, NUP35, PLEKHS1, H2AC14, OCM, AIG1, SYCP2L, TOMM40, NUP155, OR7A10, TRIM68, MLNR, SH3BP5, CYP2C8, PGCKA1, GZMK, DIS3L, CRACR2A, VDAC2, LEAP2, ZNF676, ANKRD53, METTL18, INCENP,
BCHE, KRTAP3-2, CACNB3, AGAP4, KRTAP20-1, QPCT, ISCU, ZNF585A, OR12D3, RNF150, MYCT1, SPAM1, WDR49, KCNH8, PLEKHG7, ZNF691, GPM6A, CDPF1, POU5F1B, FITM1, OR10C1, CNNM1, NEIL2, KRTAP27-1, OR4K2,
TTC29, UGT1A1, SPAG11B, STOML3, XRCC5, NUSAP1, TP53BP1, KASH5, ECM2, MPZL3, MITD1, UGT2A2, KIR3DL3, CEACAM18, FOXP3, OR2J2, KAT14, WDTC1, HOXD4, PCDHB16, UBAP1L, ALG9, RNASEL, PCDHGB4, PFKFB3,
NUGGC, B4GALT4, JPT2, ZNF181, OR3A2, BDH1, LHFPL2, PSMA6, PLK4, TUBA1C, STXBP5L, SEPTIN7, MICAL2, UGT2A3, LETMD1, FHIP2B, PLEKHH2, NLRP10, RTCA, SST, C1GALT1C1, TXNL4A, SYNDIG1, ENTHD1, TCHHL1,
TRAF1, BPIFA1, PCBD2, OPA3, POU5F1, CENPI, GPR4, HLA-DMB, CRB1, PIK3C2G, PABIR1, EIF2S3, PKD2L2, SMARCAL1, OR6K2, ARHGAP11A-SCG5, PIK3R4, FLG, ZNF90, TMEM260, METTL21C, DPYD, ANKRD55, ABCA6, NDST3,
PDPK1, CPLX2, GPHB5, FGL2, PPP3CC, ZNF852, CHAF1A, AOAH, PRKAG3, ARHGEF10, COMMD6, CA5B, TPH1, OR4C13, OR1N2, IFTAP, TIMD4, GOLPH3L, ZNF705B, OR9K2, OR5B21, PRAMEF7, CRCP, ETFRF1, DNAI7,
OR5D18, EIF1AY, FZD1, ITIH2, KIR2DL4, MAGEB1, OR7D4, TPD52, SSB, PDE6H, THG1L, FYB1, VPS45, MRPS17, ACTR6, H2AP, SSBP1, FLACC1, OR5D3, PRKAR1A, CASP12, TAAR8, SMIM23, SPANXA2, IGFL4,
KRTAP19-7, ACTR10, USP53, LPA, TFEC, ZNF155, DIAPH3, PRAMEF13, RB1, SIL1, WASH8P, SLCO1B3-SLCO1B7, FCRL4, MYCN, PPP2R3B, OR10A4, TEX29, OR6C70, TNKS, CHEK1, SRP54, CUL4A, ZNF687, SEPSECS, LPAR6,
ZNF486, PTMS, ZNF507, PTPRZ1, KRT28, GPR15, DNASE2B, FGF14, SSPN, OR1A1, DNAH14, GPAA1, MAP3K19, PRMT5, OR11L1, FAM24B, ANKRD40, TMIGD1, ZC3HAV1, TBC1D32, TAFA2, TEKTL1, FLYWCH1, SUPT7L, OR51V1,
NDRG1, CLEC4C, GUCA1C, GZMA, FATE1, ZNF608, GOLGA7, DEFB134, SYNE2, LDHD, OVCH2, SMIM31, HSPB3, SYNJ2BP-COX16, NPIPB6, TAF3, TAFA4, PROM1, ZNF114, FMO3, TMEM106A, KCNJ6, OSCP1, DIS3L2, NIF3L1,
CEP126, MYOM2, B3GALT2, KIF20B, TAAR2, OSTN, H2AC4, TLR7, GPR52, AHRR, TRIM64C, ZFY, EEF1E1, PRMT8, GPA33, BCL2L2, TRIM39-RPP21, COQ8B, MMAA, GTF3C6, ZNF222, GJA8, AFF1, TRMT10C, SPATA31C2,
TMT1A, UCHL3, MRAP, ZBTB35, ARL14EPL, PRMT9, NDNF, GPR42, OR5AN1, SRBD1, LCE3C, CEP120, CCDC190, HDAC8, CPA2, SYNGAP1, HMGN5, VSIG1, ANKUB1, COMMD3, FDPS, GOLGA6D, GOLGA6B, DHX35, SLC5A4,
OR4Q2, COPG1, ASB4, SLC19A1, APOL3, FUNDC1, DEFA5, DEFB127, RETREG2, CYP2C9, OR10G7, CST9L, TMPRSS3, ZNF706, HAO1, RBMS2, SPMIP11, SUCO, IAPP, FGF13, OGN, ANKEF1, SYNPO2, TRPC6, PRR5L,
ZBBX, RPP14, ZNF583, P2RX7, NXF2, ATIC, FABP2, OPRM1, CHST11, OR2C3, STIP1, FAM177A1, DTHD1, FAM153A, DEFB126, EPHX4, OR4E2, MPLKIP, SHBG, ADGRE5, SMIM40, RNF220, SULT1E1, ZNF92, CDC42SE2,
ABCC2, CFAP221, NDUFS8, KLHL15, SLITRK6, TGIF2LX, SEMA3E, TOGARAM2, FBXO16, ERCC6L2, ZNF488, IYD, BUB1, CMC4, COL4A2, PCDHB11, FDCSP, PARP8, FOLH1, NUDT4, AP1M2, ZNF573, AP4S1, SPACA1, SPINK1,
ACBD5, MTG1, RTL9, TMEM170B, TRIM6-TRIM34, NGLY1, ANKDD1B, CCNI, MLF1, TAGLN3, NXPE4, TSG101, DERA, SLC38A11, CLDN20, DUXA, COL4A5, RPA3, KCNJ8, RPL15, ANAPC16, TTC36, SLC38A5, FAM186A, MTRF1,
PCK1, SLC1A3, TPSB2, OR10A6, ZNF880, PSMB6, ZSCAN16, CTNNA3, IGFL3, HHLA1, NIPSNAP3A, SYT4, TMSB10, RASSF9, SLC25A15, TAAR6, ARHGEF2, IFITM3, SPAG11A, FAM240B, XAGE5, KCNH5, SEC24B, PALLD, DIRAS2,
CLEC2D, ZNF718, ERBIN, PTN, OR5H15, VEGFD, EFCAB5, TEX47, MMP13, MEX3C, LYVE1, RAB27B, CTSL, SMARCA5, NDUFB6, KCNMB3, CASP14, VPS8, MFSD11, VAMP7, OR10R2, RGS8, METTL22, FAT4, FAM81B,
TAB2, MPP7, DMXL1, SPDYE8, RSBN1L, IGIP, DTX4, SDC2, CCL22, MON2, ZNF365, RAB14, ATF6, EVI2B, POLG2, GPC3, OR2W1, CHMP4C, SIRPD, ZNF66, BAG3, TMED2, NREP, OR8K5, BEND3,
RPS4Y2, ARL17B, GPRIN3, KIAA1210, ZUP1, SLC17A6, PHLDB2, ZNF606-AS1, LRFN3, SRGN, DACT1, SERHL2, IFT122, OR11H6, MRPS10, OR8G3, AKR1C3, PSMB7, ZNF581, ZNF580, PDK2, TRIM49C, HLA-DQB2, SMTN, TNFSF8,
EVA1A, ALDH8A1, GALNT8, FOXJ2, VHL, KRTAP9-3, PACS2, FSTL5, CDH12, MTMR2, SLC26A3, CCDC172, OR2M4, STK24, TRAPPC8, DUSP28, RARB, SHOX, NECTIN4, DUSP22, GLYATL3, CHD9, A1CF, CENPW, TAS2R19
